microRNA set: Hypothesized Pathways in Pathogenesis of Cardiovascular Disease
Species: Homo sapiens
Database: miEAA, miRPathDB WikiPathways mature

microRNAs (50):
- hsa-let-7f-2-3p
- hsa-miR-106a-5p
- hsa-miR-1185-1-3p
- hsa-miR-1185-2-3p
- hsa-miR-125a-5p
- hsa-miR-125b-5p
- hsa-miR-132-3p
- hsa-miR-133a-3p
- hsa-miR-141-3p
- hsa-miR-142-5p
- hsa-miR-143-3p
- hsa-miR-145-5p
- hsa-miR-155-5p
- hsa-miR-15b-5p
- hsa-miR-181a-5p
- hsa-miR-18a-5p
- hsa-miR-196a-5p
- hsa-miR-196b-5p
- hsa-miR-199a-5p
- hsa-miR-19a-3p
- hsa-miR-200a-3p
- hsa-miR-203a-3p
- hsa-miR-204-5p
- hsa-miR-205-5p
- hsa-miR-224-5p
- hsa-miR-23a-3p
- hsa-miR-23b-3p
- hsa-miR-27a-3p
- hsa-miR-27b-3p
- hsa-miR-30a-5p
- hsa-miR-30c-5p
- hsa-miR-323a-3p
- hsa-miR-34c-5p
- hsa-miR-376c-3p
- hsa-miR-378a-3p
- hsa-miR-433-3p
- hsa-miR-449a
- hsa-miR-4643
- hsa-miR-4789-5p
- hsa-miR-486-5p
- hsa-miR-519c-3p
- hsa-miR-550a-3p
- hsa-miR-590-5p
- hsa-miR-6072
- hsa-miR-668-3p
- hsa-miR-6806-5p
- hsa-miR-6891-3p
- hsa-miR-8083
- hsa-miR-888-5p
- hsa-miR-9-3p
